Organism: Mus musculus
Source: Mouse Genome Informatics, Mammalian Phenotype annotations of single-gene genotypes
Further genes annotated only to more specific terms: 3120

Genes whose perturbation gives this phenotype (6):
- Crx (cone-rod homeobox): Crx<em2Smgc>/Crx<em2Smgc> PMID:37963072; Crx<em2Smgc>/Crx<+> PMID:37963072
- Ryr1 (ryanodine receptor 1, skeletal muscle): Ryr1<em2Zor>/Ryr1<+> PMID:32242214; Ryr1<em2Zor>/Ryr1<em2Zor> PMID:32242214
- Mettl23 (methyltransferase like 23): Mettl23<em1Tiwata>/Mettl23<em1Tiwata> PMID:36099048; Mettl23<em2Tiwata>/Mettl23<+> PMID:36099048; Mettl23<em2Tiwata>/Mettl23<em2Tiwata> PMID:36099048
- Tpcn2 (two pore segment channel 2): Tpcn2<em1Lwbch>/Tpcn2<+> PMID:36641477
- Optn (optineurin): Optn<em1Hyua>/Optn<em1Hyua> PMID:33723228
- Tmem161b (transmembrane protein 161B): Tmem161b<em1Jgg>/Tmem161b<em3Jgg> PMID:36669109; Tmem161b<em2Jgg>/Tmem161b<em3Jgg> PMID:36669109

Phenotype: vision/eye phenotype
the observable morphological and physiological characteristics of the mammalian spheroid organ and optic nerve that serve to detect light that are manifested through development and lifespan
Identifier: MP:0005391
Parent terms: is a mammalian phenotype
Child terms with annotated genes: abnormal eye morphology (2965); abnormal eye physiology (629)
